Disease: autosomal recessive intellectual developmental disorder 68
Species: Xenopus tropicalis
Database: Alliance of Genome Resources disease annotations
Description: An autosomal recessive intellectual developmental disorder that has material basis in homozygous mutation in the TRMT1 gene on chromosome 19p13.
Identifier: DOID:0081229
Synonyms: mental retardation, autosomal recessive 68; MRT68; TRMT1-related condition
Parent terms: is a autosomal recessive intellectual developmental disorder
Evidence codes: IEA electronic annotation

Associated genes (1):
- trmt1 (tRNA methyltransferase 1): implicated via orthology, IEA based on TRMT1 (Hsa)
